# dyskeratosis congenita, autosomal recessive 5

Organism: Homo sapiens
Source: GenCC gene-disease validity submissions

Genes (1):
- RTEL1 (regulator of telomere elongation helicase 1): strong (autosomal recessive, Labcorp Genetics (formerly Invitae)) PMID:19405848 PMID:23329068; strong (semidominant, PanelApp Australia) PMID:15210109 PMID:19461895; definitive (autosomal recessive, G2P) PMID:23329068 PMID:23453664; limited (autosomal dominant, G2P) PMID:23329068

Identifier: MONDO:0014076
